PMC5201051 F7
Homo sapiens, Enrichr library PFOCR Pathways 2023

Study: PMC5201051
Set type: genes read from a pathway figure of a published paper
Resource: https://pfocr.wikipathways.org/

Genes (9):
ASCL1, BMI1, HES1, NEUROG1, OMP, SMAD2, SMAD3, SOX2, TUBB3
